GPR155 (Homo sapiens): relations recorded in MSigDB transcription factor motif sets

GPR155 has its expression controlled by CREB1; ELK1; GATA1; GATA6; NR6A1; RUNX1; SP1.